GO term: immunoglobulin binding
Species: Rattus norvegicus
Database: Gene Ontology annotations
Description: Binding to an immunoglobulin.
Identifier: GO:0019865
Parent terms: is a protein-containing complex binding
Child terms with annotated genes: polymeric immunoglobulin binding (2); IgM binding (6); IgA binding (4); IgE binding (5); IgG binding (11)
Aspect: molecular function
Evidence codes: IDA direct assay; IEA electronic annotation; IPI physical interaction; ISO sequence orthology; ISS sequence or structural similarity

Genes annotated directly (8):
- Fcgr2b (Fc gamma receptor 2B): enables, IDA PMID:18295888
- Hrgl1 (histidine-rich glycoprotein like 1): enables, ISS; ISO
- Vwf (von Willebrand factor): enables, ISO
- Cd4 (Cd4 molecule): enables, IDA PMID:2338715
- Gria2 (glutamate ionotropic receptor AMPA type subunit 2): enables, IPI with UniProtKB:Q5DX21 PMID:26595655; IPI with Igsf11 PMID:26595655
- Ms4a1 (membrane spanning 4-domains A1): enables, IEA; ISO
- Gria1 (glutamate ionotropic receptor AMPA type subunit 1): enables, IPI with UniProtKB:Q5DX21 PMID:26595655; IPI with Igsf11 PMID:26595655
- Hrg (histidine-rich glycoprotein): enables, ISS; ISO

Further genes annotated to more specific terms (21):
- Fcer2 (Fc epsilon receptor II)
- Lgals3 (galectin 3)
- Umod (uromodulin)
- C1qb (complement C1q B chain)
- Fcamr (Fc alpha and mu receptor)
- Fcgrt (Fc gamma receptor and transporter)
- Cd300lg (Cd300 molecule-like family member G)
- Fcer1g (Fc epsilon receptor Ig)
- Fcgr2a (Fc gamma receptor 2A)
- C1qc (complement C1q C chain)
- Ambp (alpha-1-microglobulin/bikunin precursor)
- Ms4a2 (membrane spanning 4-domains A2)
- Fcgr1a (Fc gamma receptor 1A)
- Pigr (polymeric immunoglobulin receptor)
- C1qa (complement C1q A chain)
- Pip (prolactin induced protein)
- Fcmr (Fc mu receptor)
- Fcer1a (Fc epsilon receptor Ia)
- Fcar (Fc alpha receptor)
- LOC134481532 (low affinity immunoglobulin gamma Fc region receptor III)
- Jchain (joining chain of multimeric IgA and IgM)
